Organism: Homo sapiens
Source: ChEA3 tissue library, muscle
Content: genes co-expressed with the factor in samples of this tissue

Co-expressed genes (300):
MMP19, MAP3K8, RUBCNL, RP11-631M6.3, SLC11A1, PTPRE, RAD17P2, SLA, RP11-117N2.2, HAL, RPS20P22, AK3P5, RPS16P5, TATDN1P1, IL1R2, RP11-120K18.3, RNF149, SPMIP2, OSM, IRF1, RP1-229K20.5, TPRKBP2, ITGAX, CYP4F3, IL18RAP,
DENND3, RP1-229K20.8, LETM2, RPL35AP32, AMZ2P2, TREM1, MCL1, CSF3R, RP1-21O18.3, RPS20P15, CD300E, LRRTM2, RP11-354B3.1, MTCYBP11, SAMSN1, CEACAM4, RP1-229K20.9, TREML5P, GPR132, BEST1, MTND5P24, RP1-168P16.3, TLR1, EMP1, ANKDD1A,
SORL1, RP1-261D10.1, MTND4P22, S1PR3, MARK2P8, RP11-792A8.3, TREML4, NFATC2, AC008984.7, CCNJP2, LIPN, FOSB, MUC21, EIF4EP1, RP11-391L3.5, ZNF415P1, RP11-182I10.2, AKNA, MTCO3P5, SOCS3, APOBEC3A, KLF6, VMP1, SPATA13, GLIS3,
GLULP5, C5orf58, KLF4, GCNT7, ALOX5, PCP4, CLEC4D, MXD1, MTND4LP12, ZNF536, ADGRG3, TRAF3IP3, WHRN, NABP1, MGAM, MYO1G, C5AR1, JMJD1C, MPIG6B, RPL7L1P3, ZNF442, DUSP1, NFASC, AC079753.4, PPP1R15B,
CD44, RP11-114M5.1, CD55, RP11-274J7.3, RBMS1P1, RP11-629O1.3, LITAF, KRT26, SPATA20P1, PRKCB, NR4A2, GEM, CXCL16, RPS15AP16, LCP2, LPP, TLR2, NLRP3, PLSCR2, CHD1, CR1, FCAR, MYLK, SLED1, SLC25A37,
SAT1, FOXP1, NAMPT, GPRC5A, CYTIP, MTND3P9, TNS4, SIRPB2, ARG1, IL18R1, MNT, PPBP, TTPAL, AC016549.1, VNN1, MIDEAS, ABC7-481722F1.1, SHANK2, RPS20P31, SBNO2, RPL21P123, NPIPB4, GPR83, RP1-179N16.3, FOSL2,
ADAM8, IL4R, ACSM6, FGFR1, PIGA, SLFNL1, DIP2C-AS1, RP11-157L3.11, LILRB3, MARK2P6, ADGRE2, SMCHD1, RP11-225N10.3, MTND6P11, WIPF1, RGS18, MYO1F, ENTPD1, PTPRC, RP11-462B18.1, UBE2D3P2, IRAK3, KDM6B, RAP1B, MAPK10,
DOCK5, RIN3, BLZF2P, CLEC7A, RP11-848G14.5, MTCO2P5, RP11-43D4.2, CCNG1P1, GCSAM, FAM107B, NFIL3, CREB5, XPO6, PIM1, PELI2, CRISPLD2, NDEL1, PCP4L1, RP11-470B22.1, TACC1, HCLS1, PEBP1P3, ANKRD44, RP11-668G10.2, TBXAS1,
TCF7, SMG1P1, SIRPB1, RAB27A, TTC21A, ISG20, ATP6V0E1P1, DOCK2, TLR6, RP11-420A21.1, OR2B11, KDSR, PIK3R5, CMIP, PADI4, SPIDR, ITPRIP, ADGB, UGT1A7, ZFP36, RASGEF1B, NPIPB5, TUBB1, RNF175, TTLL3,
METRNL, PELI1, PI15, ABL2, TRIM4, REL, LHFPL5, NTNG2, SBF2, PLEKHH2, CD53, STK4, ETV6, ZNF331, ITPRID1, JAK3, RP11-613M10.9, RNF24, CLEC5A, APOLD1, CNKSR3, IL33R, RGS2, RASSF2, MR1,
PTTG1P1, MCTP2, LYST, LILRA6, CC2D2A, SEMA4A, ZNF354B, PCSK7, MAFF, NLRP1, GPCPD1, NAIP, ZFP36L2, CLEC4E, NFE2L2, OMG, PGS1, FPR2, NPC1, RUNX1, RP11-486B10.4, HRH1, VNN3P, JAML, NHSL2,
HACD4, PDE8A, SMIM35, PLEKHM1, HSH2D, HK3, ERN1, IL1R1, ARHGAP26, EREG, CBLB, APOBR, SDS, CAMKK2, TREH, GPRC5D, SUSD6, LRG1, RP11-351O1.4, AC008810.1, AL135745.1, WIPF2, NFAT5, SLC37A3, AC092881.1

Transcription factor: RFX2 (regulatory factor X2)
